negative regulation of cilium assembly
Gallus gallus, Gene Ontology annotations

Any process that stops, prevents or reduces the frequency, rate or extent of cilium assembly.

Identifier: GO:1902018
Synonyms: down regulation of ciliogenesis; down regulation of cilium assembly; down-regulation of ciliogenesis; down-regulation of cilium assembly; downregulation of ciliogenesis; downregulation of cilium assembly
Parent terms: is a negative regulation of plasma membrane bounded cell projection assembly; is a regulation of cilium assembly; is a negative regulation of organelle assembly
Regulates: negatively regulates cilium assembly
Child terms with annotated genes: negative regulation of motile cilium assembly (2)
Aspect: biological process
Evidence codes: IBA biological aspect of ancestor; IEA electronic annotation

Genes annotated directly (1):
- CEP97 (centrosomal protein 97): involved in, IBA; IEA

Genes annotated directly: involved in, IEA (15):
GDI1, CDK10, WDR44, CCP110, EVI5L, YAP1, CEP128, TESK1, TBC1D7, MPHOSPH9, LIMA1, TRIM32, KIF24, LUZP1, TBC1D30

Further genes annotated to more specific terms (2):
KATNIP, RAB10
